# signaling receptor inhibitor activity

Organism: Bos taurus
Source: Gene Ontology annotations
Aspect: molecular function
Evidence codes: IEA electronic annotation

Binds to and modulates the activity of a signaling receptor.

Genes annotated directly (1):
- CDK5 (cyclin dependent kinase 5): enables, IEA

Further genes annotated to more specific terms (13):
- AGRP (agouti related neuropeptide)
- ASIP (agouti signaling protein)
- CCL5 (C-C motif chemokine ligand 5)
- DKK1 (dickkopf WNT signaling pathway inhibitor 1)
- DKK4 (dickkopf WNT signaling pathway inhibitor 4)
- FST (follistatin)
- IL1RN (interleukin 1 receptor antagonist)
- LRPAP1 (LDL receptor related protein associated protein 1)
- LY6H (lymphocyte antigen 6 family member H)
- LYNX1 (Ly6/neurotoxin 1)
- LYPD6 (LY6/PLAUR domain containing 6)
- PTPRB (protein tyrosine phosphatase receptor type B)
- WFIKKN2 (WAP, follistatin/kazal, immunoglobulin, kunitz and netrin domain containing 2)

Identifier: GO:0030547
Parent terms: is a signaling receptor regulator activity; is a molecular function inhibitor activity
Child terms with annotated genes: transmembrane receptor protein tyrosine kinase inhibitor activity (1); acetylcholine receptor inhibitor activity (3); receptor antagonist activity (9)
